Organism: Homo sapiens
Source: miEAA, miRTarBase mature

microRNAs (11):
hsa-miR-16-5p, hsa-miR-1236-3p, hsa-miR-339-5p, hsa-miR-208a-5p, hsa-miR-670-5p, hsa-miR-15a-5p, hsa-miR-4446-5p, hsa-miR-208b-5p, hsa-miR-3679-3p, hsa-miR-361-3p, hsa-miR-20b-3p

microRNA set: HDHD2
